Disease: Kufor-Rakeb syndrome
Species: Mus musculus
Database: Alliance of Genome Resources disease annotations
Description: An early-onset Parkinson's disease that is characterized by supranuclear gaze palsy, spasticity, and dementia and has material basis in homozygous or compound heterozygous mutation in the ATP13A2 gene, which encodes a lysosomal type 5 ATPase, on chromosome 1p36.
Identifier: DOID:0060556
Synonyms: autosomal recessive Parkinson's disease 9, juvenile-onset; autosomal recessive Parkinson disease 9; autosomal recessive Parkinson disease 9, juvenile onset; KRPPD; KRS; pallidopyramidal degeneration with supranuclear upgaze paresis and dementia
Parent terms: is a autosomal recessive disease; is a early-onset Parkinson's disease; is a syndrome
Evidence codes: IEA electronic annotation; TAS traceable author statement

Associated genes (4):
- Atp13a2 (ATPase type 13A2): implicated via orthology, IEA based on ATP13A2 (Hsa), YPK9 (Sce) | implicated, TAS (Atp13a2<tm1.2Wtd>) PMID:25855184
- Atp13a5 (ATPase type 13A5): implicated via orthology, IEA based on YPK9 (Sce), anne (Dme)
- Atp13a4 (ATPase type 13A4): implicated via orthology, IEA based on YPK9 (Sce), anne (Dme)
- Atp13a3 (ATPase type 13A3): implicated via orthology, IEA based on YPK9 (Sce), anne (Dme)
